Organism: Homo sapiens
Source: Enrichr library TargetScan microRNA 2017
Set type: predicted targets of a microRNA
Resource: http://www.targetscan.org/

Genes (1756):
DOCK10, ADGRF2P, TPD52L3, MYNN, CALML4, DNPEP, TACC1, ST3GAL2, ACADL, EDDM3B, PTPRH, HABP4, ZNF549, FBXO16, C16orf46, FCGR1A, FGD1, TEP1, NCAPH, TNNI1, ERLIN2, B4GALT5, DICER1, PARP9, ZNF555,
TMEM123, RORA, ZNF208, YDJC, RIMBP3, SRP19, CDK12, FECH, DENND1B, PXT1, RNF121, EPB41L1, LMNTD1, MBTPS2, HTR2A, CEP68, FBXO4, LAMC1, PIK3R1, BMP10, ZBTB41, CHID1, SLC39A14, HAVCR1, SMC3,
PLEKHM1, ZNF680, PPIA, RAP1GDS1, DHCR7, MCPH1, CHEK1, CC2D1B, SCML4, NAP1L3, HTR5A, MUC5B, ATP7B, VCAN, P2RX7, FBXL20, DRC9, PIK3R3, SRPRB, KLF3, CHD1, ZMPSTE24, GNAO1, GIPC3, ZBTB8A,
SPPL3, TMEM39A, CNN3, SENP5, SEC22C, PRLR, ONECUT2, ST8SIA3, FGD6, KMT2D, ATG14, KCNA7, CABP5, ZNF776, SLC22A8, RBM3, HTR3E, F8, PPP1R10, TRAPPC13, MAML3, ERO1B, SP1, GLRX3, SPON1,
SPRY3, HIGD1A, KCNJ2, VGLL4, ABCC1, ARSB, PAK5, SLC25A44, PSME3IP1, FBXO22, MTRNR2L3, RSPO4, GRIN2A, DENND11, PABPC3, PFKFB2, KLK3, ARFGEF2, DENND2B, S1PR2, RAB2A, PKHD1, PARP1, C2orf69, IRGQ,
CNTN2, LPIN2, CACNG1, FAM114A2, FKBP6, ZNF740, RBM8A, DCDC1, RAB6C, TBX18, SHOX2, OGFOD1, HRNR, VPS37B, SLC35D1, RBM12, HDAC9, ATP11B, BRWD1, HOOK3, GJA3, LPIN1, CREM, ZNF480, HLCS,
SYT10, ITGA10, KCTD12, ZRANB1, NPR3, PARP11, CDS2, EXOC8, EML6, CYBB, AFTPH, INKA2, IVNS1ABP, TXNL4B, MCCC2, TMEM132E-DT, GOLPH3L, MSR1, SASS6, WWP2, NAV2, CREBZF, TBC1D9B, KCNK5, ZSCAN29,
MRPS25, ZNF654, AIF1, LIN9, PLD1, SLC1A3, SHROOM4, CHRNA1, AK3, PPP1R3C, CYLD, KBTBD8, LMOD1, HECTD4, LRRC58, BACH2, SC5D, NPAS3, SLC17A1, P2RY6, COL11A2, PRELP, SLC7A2, MKLN1, GREB1,
CSRNP3, PPBP, TTF2, ZNF621, SLC5A3, SHISAL1, RIC8B, RIN3, ZFP3, ARNT, ZZZ3, UBFD1, DRAM1, FBXW2, ATP8B2, IKZF4, RPS6KL1, OGT, LIN7C, SLC2A13, COL14A1, DSTYK, TFDP2, LYSMD4, DUSP15,
ABHD6, H2AZ2, LARP4B, SAMHD1, MFAP3, RAD18, UMPS, ATP6V0E2, PDE3B, MAPK8IP3, PDK4, SLC2A10, ZNF544, HEG1, GLCE, PSMA5, PLAG1, CCDC121, FBXO34, PPP2R3A, SHISA2, PDK3, METAP2, ZNF286A, SOX9,
MCMDC2, TMEM63C, NR1I2, RPS6KA3, SYNDIG1L, SELENOV, MITF, LUC7L3, BNC2, PRKAR2B, UHMK1, OXNAD1, KIF1B, CAPN6, VANGL1, PSD3, ZNF441, GJC1, PGAP2, AMACR, CCDC33, ZNF70, MFAP3L, TBC1D24, FUT8,
C1QL3, CACNA1C, DBN1, FBXO40, KIF21B, FUT4, DIP2B, PLAUR, NCMAP, ALKBH8, SPATA13, TSPAN7, ZNF37A, HLF, MFSD8, RLIM, TPCN2, IRAK3, FTO, GPCPD1, ESPNL, ZNF488, RRM2B, NMUR1, EFNB2,
UBE2W, BBS1, OR7A5, CSTF2T, UBE2G1, GIPC2, CDH26, LSAMP, GLI3, SARDH, LCORL, MAEL, DGAT2, SYTL5, STK4, PRPF18, ATRN, ZSCAN32, TIAM1, RAB11FIP4, LIFR, ZNF623, POU2F1, SCN7A, ZHX2,
AHCYL2, TCEAL6, SLC31A1, LMBR1, DCLRE1C, PECAM1, GNPNAT1, DNM1L, RIMS2, TREML4, ZBTB8B, THUMPD1, KIAA1143, TYW3, POTEM, ATP2B1, PUM2, BICRAL, DDHD2, PPARGC1B, OPN5, PSORS1C2, STX3, DCTN4, PIWIL1,
ZNF264, MTG1, ELAPOR1, DTD2, ENAM, APP, GNA13, GPD1L, CD84, SERTAD1, NRIP3, HIPK2, ANKS6, PTPRC, SCARB2, GATC, CIP2A, CCDC170, LIMS1, PRIM2, RPGRIP1L, APPBP2, SERINC3, ZNF483, HPRT1,
KHDRBS2, SLA, DNMT3A, LRRC1, POLR1A, FYB2, PRKACB, NHLH1, ACER3, HCN4, UROC1, ERV3-1, SNRPB, SLC5A6, ADIRF, APLF, DCAF10, RNF149, YTHDF2, ADGRG3, TRDMT1, DOK6, CXCL6, SEPTIN11, PLA2G12B,
CDON, PAFAH1B1, CHST15, RASL12, HNRNPA3, RAPGEF5, SLAMF8, XIAP, OCIAD1, NAA38, ADPRH, TMPRSS13, CRABP2, PAX1, MGAT4A, IFT70A, ZNF576, HOXB3, F5, NXN, AQR, NFE2L1, SNX4, EPHA4, MTRNR2L6,
SLC6A15, ZNF649, AAK1, TRAPPC10, NUDCD1, PERP, LHFPL3, WNT8A, SLC6A6, C11orf58, RPRD1A, TXLNB, LIN28A, BLTP3A, SIDT2, CBL, ZNF25, OTUD4, ZMYND11, IFNA10, FAM111A, C21orf91, CCPG1, ANAPC2, AKR1B10,
MS4A2, SH3PXD2A, LPGAT1, GRIP2, GBP2, OSBP2, PPP1R3B, PDE4A, SSR3, SSH1, ZSCAN12, AGPAT5, TAOK2, LMLN, FGF12, SUPT4H1, DYNAP, RAP1B, EXPH5, AMFR, PLRG1, TLCD4, TLL1, TRAF1, PPM1L,
PPP2R5E, NDE1, GFOD2, C8orf34, CACNG3, CXCL5, CLMN, BMP8A, MXD4, SH3TC2, HNRNPUL2, HSD17B12, SPATA6, IFNA21, TMEM87B, CNBP, UBE4A, BCL11B, VMA21, PCDH7, GPR180, REDIC1, TFAP2A, NDUFA10, DCAF7,
HID1, KITLG, CRAMP1, UBE2H, TP53INP2, ME1, ALG13, LRP12, AMOT, TRIM33, ATP9A, ARHGAP20, KY, XBP1, ZNF780A, GPX8, FAM43B, BCL2L13, CDH6, KLHL7, LAMA3, DCBLD2, TAF7, DKC1, KCNK10,
PAGR1, A1CF, TTC4, GOT1, NFKBID, SENP2, WWTR1, KCNH1, CYB5D1, MAN1A2, CRTC1, GSG1, CBX5, FASTKD2, CHM, PSKH1, BDP1, TMC5, POLR3K, TMEM86A, C22orf46P, NOTCH2, CDK6, SP7, MEGF9,
POLDIP2, PI15, CSNK1G2, AGBL2, LGI2, POGLUT1, DLG3, SGSM1, DCLK1, BLCAP, CXCL13, ZNF74, RAB6B, INO80D, FUT9, SOD2, NR2C2, GRID1, LYSET, USP48, GGA2, TMEM65, DLG2, LAMC2, CREBRF,
MPRIP, FAM120A, UGT2A2, MLLT11, LGR4, PDE10A, HSPA9, TKFC, PLAGL2, CPNE3, NEXMIF, ZNF286B, C2orf68, MKI67, RRP7A, CFAP65, IL22RA2, PLPP6, SERPINB9, CLPB, COX18, HRH4, DNAAF10, GDAP2, CASKIN2,
ZNF510, TULP3, MACO1, MEGF11, ST6GAL2, CACNG4, NUDT21, ZNF514, EFCAB14, FKBP15, IL17RA, SCN5A, PEG3, APOA2, GLRA4, FREM1, XYLT1, ZNF493, CXCL9, SBK1, YPEL2, BMPER, BPNT2, SLC25A18, DHX35,
A2ML1, RALA, TOR1AIP2, PDP2, GIMAP1, MID2, YTHDF3, TMPPE, SOST, CFAP36, ALAS1, CYP2U1, SLC22A1, THRB, DCANP1, TRNT1, SCRN1, SLC8A1, FEZ1, GPT2, HCLS1, CASC3, LRCH1, PPP1R12B, SGMS2,
KCNH8, DCLRE1B, ZNF709, BRCA1, SLC25A38, PARP8, WDCP, GATA6, SEC14L3, TNFAIP3, FYTTD1, UPF3B, ALDH1L2, CCNB2, AKAP17A, SELENOI, GPR26, INPP5K, ZMAT4, EDARADD, UBE2Z, TP53RK, FZR1, VGLL3, NDST1,
CATSPERZ, DAAM2, GTF2A2, ATRX, ANKRD30A, TRNAU1AP, ZNF707, SLC45A2, KCNJ5-AS1, AKAP12, NUP210L, HS2ST1, TMCC1, FFAR2, NEURL1, RC3H1, RAB26, ZNF704, ACVR1, TBC1D30, PRIMA1, KRT6A, MED22, CYBRD1, GUCD1,
SLC44A2, LARP1, MFSD6, PIGX, CRK, FAM76A, PRPS1, ODR4, EIF4B, FERMT1, RANBP6, UGT2A1, TEX9, SNX30, MCTS1, PIP4K2B, CD53, RASGRF1, APOL3, TAF9B, C5orf63, PABPC1, NICN1, UBXN10, RPS6KA6,
AMER1, SLC17A6, PHC3, ACACA, NNT, NFIA, RAB3IP, NKAIN2, TMEM88, CR1, KLHL15, AKAP8, SMAD4, TMPRSS11BNL, PALM2AKAP2, FGF5, KLK2, HPCAL4, PTPDC1, SYNJ2, NFASC, PCBP2, FNIP1, ZNF236, CFAP97,
CTAGE1, SLC46A1, AKT3, LANCL1, ISM2, EXTL2, ZNF460, ATXN7L3B, TMCC3, FBXO9, CDK3, U2SURP, CSRNP1, ANKRD12, UGT3A2, PGR, TMEM39B, PLEKHA1, VAPA, PDGFRA, CELF3, ZBTB47, ZNF33B, SNED1, NCK2,
NOVA2, SKI, AKAP1, PHF24, IL36B, SELL, RPS23, ZDHHC23, ZNF384, REEP1, SPATA8, NF1, FBXO31, ZBTB6, WNT7B, IFNA16, TGFBR1, TMSB15B, RNF157, SHC3, SNRNP25, ZYG11B, KLF8, GRINA, CD99L2,
RUNX3, CDK13, SCUBE2, ERG, KLHL40, RTL9, H2BC18, CSKMT, CD274, DENR, CDCA5, RRAGD, UQCRB, ZFP91, ENPP2, SH3RF1, TRPC1, FIGNL2, VTI1A, TSHR, ATP2A2, PNPO, TFCP2L1, ERLIN1, NWD1,
DPEP2, CNTNAP3B, SLC30A9, SPINT2, SDC1, PAK6-AS1, GPR155, UBR1, EPHA5, AZI2, DTWD1, LRPAP1, MAST4, DUSP3, XPR1, ZIC4, ATOSA, STK17B, ANGPT4, SORL1, NOS1AP, ARPC4-TTLL3, PRICKLE2, PLEKHG1, WDR86,
FUNDC2, CDC42BPA, CAMK2D, ACBD5, NOL8, PTAR1, CCDC50, ANK3, MAP9, RBL2, PDGFD, HLA-DQB2, RNF38, RIMBP3B, OTUD3, NXPH2, TERF1, KIF17, ARHGAP32, TERF2IP, SORBS1, PCDH19, RNASEH1, ARHGAP28, CREB3L2,
FYRD1, FRMD4A, ZNF589, CNOT7, LHFPL2, CABLES1, MSANTD3-TMEFF1, BEND4, GARRE1, ZBTB44, ZDHHC3, TCF19, GAS7, PXDN, EARS2, XPO4, CLCN5, SLC25A53, COBL, FERMT2, RUNDC1, LGR6, ASF1B, BSN, CSTPP1,
RNF41, CHST6, NPTX1, NSD1, GPRASP1, RCC1, BGN, ZFX, NFATC4, EIF3CL, SQLE, HIP1, GINS2, MYH7B, ISX, DCAF4L2, SYCP2, RNF222, FLRT3, OGDHL, PTPRA, LHX2, IFIT2, ARHGAP11A, SUCLA2,
SEC14L2, PAK2, NEFL, TTLL3, DGKQ, CACNG8, GREM1, LPP, GGA1, OSBPL6, PDXK, RFTN1, MAPK1, HPSE, TRIM38, TFAP2E, ENC1, TTC39B, ERCC6L2, SFTPB, NFATC1, SKAP2, KRTCAP3, WDHD1, STX17,
OSBPL8, THEM4, ERI1, HAUS5, COG4, RBBP4, MBL2, TRIM71, NDUFAF8, GLIS3, TMX1, DIO3, FOXK2, DTHD1, IL2RA, NAPEPLD, DENND4B, ATG12, PTGFR, IRS2, UNC5D, FGL2, CNR1, CACNA1G, IL1A,
RANBP10, JAKMIP2, PLEC, GNRHR, FAM131B, NACC2, KPNA4, SCN4B, TRPC5, PLCXD1, MTRNR2L10, ZBTB14, OSGEP, HK1, FOXRED2, PHLPP2, ICAM1, CAV2, SLC9A2, ARFIP2, STRIP2, GSE1, GPR35, UPF3A, ADAT2,
MOSMO, CDC50B, MAP4K1, NANOS1, DENND5B, SYAP1, TMEM229A, PTEN, ADPRM, FLNB, TYRO3, PACS1, ATP13A3, CIAO1, TTLL2, CHD5, P2RX6, BCAM, MTNAP1, EIF4E, SMO, SYPL2, BCAN, TYSND1, NUDT16,
NEGR1, NEDD4, VEPH1, FAM110A, TGIF2, MSANTD4, TMBIM6, C8orf44, MID1IP1, UBL3, ATP2B2, CYCS, RPL22, GNG4, PSEN1, GLRA2, ZNF562, SMG1, AGTR2, ATOSB, STAT5A, PCLO, ITPR3, TOM1L1, TACR1,
IBA57, IRAK1, MAT1A, NAA50, IFFO2, BCL2L15, FOXN2, CABCOCO1, PLEKHA5, OXA1L, ALDH1A3, ZNF490, DLD, LRP4, MRPL13, SAXO6, PTPN3, HLTF, ZNF652, BTG1, IL17RD, CD40LG, EFR3A, KATNBL1, ARMC8,
SNCA, ARHGEF9, IGFBP3, ABL2, SYNCRIP, CDC20B, PTCH1, SH2D1A, NFYB, ZNRF1, MAFF, ACAD11, MEX3A, TTC19, PSAT1, TRIM25, FPR2, SMCR8, TPD52L2, KHNYN, AARS1, TLK1, IER3IP1, DNM2, UNC80,
FAM199X, RHOF, WDR89, IP6K3, FCRLB, TMEM214, VAMP4, RAB9B, UNKL, VSIG1, LRP8, SLC34A2, COX10, AGFG1, QDPR, RBM33, MOB3B, QKI, TESMIN, NR0B2, QSER1, ALKBH3, LCOR, SH3KBP1, ZBTB10,
CNTNAP3, C6orf89, RIMOC1, USP31, LDHAL6B, THRAP3, PRKAB2, SLC24A4, HYCC1, XAF1, KCNIP4, CD160, CTDSPL, C17orf75, PLEKHG4B, STMP1, DNAL1, VNN2, CD59, SHE, TMPO, AEN, GOPC, WWC3, CXorf38,
STYK1, ATMIN, GNG7, POLDIP3, TECPR2, PTPRB, B3GAT1, SMAD2, SLFN5, SLC4A4, RAB5B, EFHC1, CAPRIN1, NAA11, KLHL3, FGF20, HOXA9, SEC31A, SURF4, CPNE5, RNF14, RRP15, SSPN, APOL6, RNF213,
FNBP1, COLGALT2, TMEM268, GJB5, CFAP69, TMX4, KLF12, PLXNB2, TOR2A, ZBTB24, RNF7, ZNF189, HSP90AA1, SUMF2, FAM217B, BLTP2, CCDC88A, FDXACB1, MARK2, IFNA4, AADACL3, TMTC1, SLC22A5, ADAM22, ARF3,
CD33, ST8SIA1, CRB2, CYFIP2, KIAA1328, CD1D, SMC4, SYNJ2BP, PHF14, PPP2R1B, SERPINA5, MGST3, WARS2, SOS1, N4BP1, KRT77, DCAF11, TET3, TMUB2, CDC50A, LMTK2, AK2, RPL27A, CALCRL, ART4,
MYCBP, ASNS, MARCHF3, AGO3, EIF2AK3, ANKFY1, ZNF566, GABRB3, UBE2V2, MAOB, MAML1, PDSS1, SHISA7, ZFYVE16, PRICKLE1, OR2C3, MTF2, CDCP1, NID1, LCA5, DYNC1LI2, TMX2, IKZF1, KHDRBS1, HTR1F,
FSTL1, LRRTM4, BAAT, PTCD3, GTF2H5, VIL1, ZCCHC2, DHX34, HLA-DQB1, SLFN13, ATXN1, RAB3B, RFC1, ASB5, SYT7, RAD51D, MBD1, FAM169A, SPOCK1, LONRF2, CD36, SATB1, GOLPH3, DCUN1D5, SGCD,
NR3C1, ATP6V0A1, PGAP1, NEDD9, CHD9, LMO4, TSPAN3, MAP3K2, FAM20B, GPRIN2, BTBD7, TBXT, RIMBP2, ASB8, SESTD1, GRM2, PCDHA9, STX7, DPH6, BMPR2, NLGN4Y, FMNL3, NME9, SEZ6, SLC7A11,
PLEKHA8, ZNF2, DNAJC27, PPP1R15B, KIR3DL2, ARHGEF40, GORAB, SRRM4, RBBP9, KCTD21, SENP7, FAM120C, CTTNBP2NL, HECA, KANSL1L, LYRM7, NSFL1C, MCM9, DYNC1I1, RIT1, TRIM58, SREK1IP1, WDR48, SGPL1, IYD,
ABITRAM, STRBP, BCDIN3D, SETD4, C10orf88, IFT54, NOVA1, ZC3H12B, RRAS2, LRTOMT, ABCC5, ZFAND5, TMEM217, AHR, ZNF596, SLC44A1, GLTP, HMGN1, RNF169, GRAMD2B, FSTL4, PDCD6IP, DHX33, ZNF592, STX16,
ORMDL1, RNLS, FAM168B, CADM1, RNF187, TRIQK, KCNT2, MBD2, ERICH3, NAA15, ILDR2, RPRD2, RECQL5, SELENOH, GLYR1, SLC7A14, MFAP5, DPYSL3, CD3E, CLIP3, ARHGAP29, UBE2O, PDE5A, PPM1A, ENPP1,
DCAF4L1, PIGH, EIF4E3, TRPC4AP, NANP, CELSR1, GRM1, PPP1R11, SHC4, CREBBP, TOR1B, CCDC3, TPD52, DRP2, BCR, AMOTL2, KRTAP1-1, GZF1, STX6, GAB1, ZNF687, ZNF770, MAPRE3, ARID4A, NCALD,
TRPS1, CAPN5, CHRNB2, HOXB9, N4BP2L1, GBP1, PCYOX1, LINC02902, UBE2R2, SMAD5, AFG3L2, OXCT1, TMEM107, CISD3, STK40, SRF, EVPLL, MAP4K5, BOC, RAPGEF2, PTCD2, EYA4, PEX5, TUT7, CCSER2,
APBB2, CLSPN, NELL2, TPM3, INTS6, MRGPRF, ANKMY2, ARHGAP31, PRUNE2, TRIP10, ERMP1, SYT13, KLRG1, ARTN, RFPL2, VPS37C, EGLN1, EIF3C, TADA2B, ENDOV, CDKN2AIP, PNPLA7, ARL13B, MIA3, TXNDC5,
HEMK1, SFMBT1, REXO1L1P, RFPL1, ELAVL1, PLEKHG7, IGSF9B, FGR, USP37, ETS1, OSTM1, ALG10B, APOOL, CHD7, ZC3H6, LIMD1, FOXO1, ARSD, HBS1L, COL9A1, TENT4B, TCF4, SHROOM2, SGCB, ARMH4,
PAQR3, TMEM37, SMOC1, GFM1, TRIM14, GAS1, CYP27C1, NCAM2, VPS72, KIF3B, JADE2, RCVRN, APOLD1, DIDO1, PNMA8B, LATS2, HIF1AN, SMC5, MAP10, RPS10-NUDT3, PAPOLB, MTRNR2L1, TRIM62, CLXN, AMOTL1,
GABRP, C22orf39, F2RL2, SYT6, ERBB3, MEMO1, TENT5C, TXLNA, HEPACAM, CNTF, ZBTB43, USP15, PRMT2IP, RALGPS1, ERCC4, FPR3, SLC16A10, LRFN3, CLGN, TTC31, ZNF570, C3orf70, ADH5, MEAF6, RIMBP3C,
COL9A2, INSR, PBX1, TNFSF15, GYPA, MAGEB10, SAMD9, POLI, RNF150, LRATD2, IPO11, C1orf21, GNL1, RGS17, ATP6V0A2, SCN3B, CDC42SE1, CCDC144NL, DPYSL5, GID4, PNPLA8, DCX, ATF7, MTMR4, MMS22L,
MAP2K4, CTC1, TMPRSS11D, PHACTR2, NABP1, ARGFX, THSD7A, SEMA4C, FBLIM1, NEDD4L, HAPLN4, SAMD12, SLC5A9, NWD2, ZNF266, PADI2, CYP51A1, BIVM, WSB1, NIBAN1, CLCN4, TMEM170B, FRAT1, NAP1L2, ZNF706,
EPB41L4B, N4BP3, C12orf56, C10orf55, ERAP1, RAB22A, RIMS4, EXOC7, OLFM4, PSME4, IST1, APOL4, A4GNT, TMEM120B, GRB2, ADGRA2, ATP8B1, RSBN1, MMAA, AMD1, ZNF737, LUZP2, HYCC2, LYPD6, RBM47,
ATP10D, VCL, SCARA5, PIGR, GAB2, COMMD8, VWA1, BCLAF1, ERMN, TYW1B, WDR27, FKBP5, TBCCD1, ADAMTS6, DNMBP, PTPRG, SGIP1, FAM76B, MTCH1, DPPA4, SHISA9, C9orf78, NTRK2, NUDT3, NXF1,
SLC5A7, ZXDC, AFG2A, SYNGR1, THAP3, CALCOCO2, USP35, HAUS3, USH2A, ZNF701, FAM222B, CRBN, ZFP2, FAM78A, BACE1, CYB561, RAPH1, ZNF148, KCNK2, ZNF470, PSMA4, STX11, PCDH11X, PPM1H, SPATS2L,
STC1, BTBD9, RNF217, RASSF7, SEPTIN6, PALS1, NBPF3, CLYBL, PPP1R16B, ZNF449, ZNF322, CADM2, RAB6A, TFPI, JAKMIP3, CUL3, BTBD3, LRP6, VPS41, CLDN18, AURKA, MUCL3, MED29, SORT1, OPA3,
ANKRD49, C9orf72, PAG1, GOLGA7B, TMEM236, CMC1, TPM1, ZDHHC15, NDST3, MYOF, CHSY1, ZMIZ1, CD47, HCN3, SPTLC3, MIMS1, GCC1, DTWD2, SPTLC2, NUP43, MYT1L, EHMT1, MYSM1, ATG13, AGPS,
HMGN3, SOCS4, TGFBR3, EPPIN, REEP2, SMARCA5, PET100, C16orf89, DENND1A, VWA5A, KBTBD12, WNT3A, TMEM64, MCTP2, LAD1, ZNF543, ALDH1A1, SPOP, ELAVL3, TRIP11, PDS5B, ARHGEF7, EBP, NUCKS1, SLC38A1,
GDNF, OPRK1, SEPTIN14, C4orf46, ZNF44, GPR107, TPP1, RASAL1, PEX26, DPY19L1, CLDN7, ADCY2, ZBTB5, GNPDA1, QRSL1, MIPOL1, SYNPR, ANKRD50, CC2D2B, SCAI, TMC1, ZNF664, MED14, ADRB2, DISC1,
TMEFF1, TIPRL, NUDT12, NRSN1, SLC39A9, ZNF783

Set: hsa-miR-4759
